Organism: Homo sapiens
Source: DisGeNET, all sources
Class: Neoplastic Process

Score below 0.1, mostly text-mined (8):
- CALB2 (calbindin 2)
- ESR1 (estrogen receptor 1)
- NAB2 (NGFI-A binding protein 2)
- STAT6 (signal transducer and activator of transcription 6)
- NKX2-1 (NK2 homeobox 1)
- TNF (tumor necrosis factor)
- TP53 (tumor protein p53)
- LOC110806263

Disease: Adenofibroma
UMLS: C0001422
